Organism: Homo sapiens
Source: Human Phenotype Ontology gene annotations

Genes with this phenotype in their diseases (4):
- XYLT2 (xylosyltransferase 2): spondylo-ocular syndrome (OMIM:605822, 2/2)
- PUF60 (poly(U) binding splicing factor 60): 8q24.3 microdeletion syndrome (ORPHA:508488, occasional)
- NFIX (nuclear factor I X): Marshall-Smith syndrome (OMIM:602535, 1/2)
- ADAMTS19 (ADAM metallopeptidase with thrombospondin type 1 motif 19): cardiac valvular dysplasia 2 (OMIM:620067, 2/4)

Phenotype: Dysplastic aortic valve
A congenital malformation of the aortic valve characterized by leaflet deformation.
Identifier: HP:0005176
Parent terms: is a Abnormal aortic valve morphology
